RPS6KB2 (ribosomal protein S6 kinase B2)
Homo sapiens, PTMsigDB

Category: kinase substrate sites from in vitro kinase-to-phosphosite screens

Substrates and sites (11):
- CSNK1G3 (casein kinase 1 gamma 3): S32
- EIF3J (eukaryotic translation initiation factor 3 subunit J): S20
- H1-2 (H1.2 linker histone, cluster member): S2
- HDGFL2 (HDGF like 2): S396
- NDRG1 (N-myc downstream regulated 1): S249
- OSTF1 (osteoclast stimulating factor 1): S202
- PDCD4 (programmed cell death 4): S76
- SUB1 (SUB1 regulator of transcription): S10
- TBC1D2 (TBC1 domain family member 2): S455
- YBX1 (Y-box binding protein 1): S167; S174; Y162
- YBX3 (Y-box binding protein 3): S204
